NKX2-5 (NK2 homeobox 5)
Homo sapiens, RegNetwork

Targets (17):
CAMTA2 CSNK2A1 CTNNB1 DACT1 DACT2 DACT3 FOXH1 GATA4 HIPK1 HIPK2 JARID2 LYL1 MEF2C NPPB SRF TBX2 TBX5
